# EVX1 (even-skipped homeobox 1)

Organism: Homo sapiens
Source: ChEA3 tissue library, ovary
Content: genes co-expressed with the factor in samples of this tissue

Co-expressed genes (300):
TGFBR3L, SLC38A9, C15orf40, BHLHA9, RP11-192H23.4, RP11-350O14.18, ZNRF4, IRX1P1, PRR23A, BHLHE23, CTD-2139B15.1, NKX2-5, LRRC26, C11orf86, RP11-368M16.10, HES4, AMH, SAPCD2P4, ADAT3, RP1-215K18.4, CYP46A4P, SLC22A14, RP11-690C23.4, PRSS57, SNAI1P1,
RP11-498M14.2, RP11-404P21.9, PGM5P4, IRGC, CTC-280C13.1, RP11-358N4.3, RP11-723C11.2, CITED4, NANOS2, GPX4, ZCCHC13, OR2AI1P, SNRPCP18, PPDPFL, ZFP57, RP5-965K10.3, ELK1P1, GRAMD4P5, LSM7, RP11-403B2.3, TMEM114, PCSK1N, OTP, GPR6, DUX4L18,
ABHD17AP8, BAG1, RP11-184C23.4, ATP5F1D, DUX4L16, TIMM13, C1orf122, PDF, PITX3, PRR23B, RP11-411G2.1, CCDC85B, HAGHL, PPP1R35, RP11-366M4.19, RP11-616M22.9, METTL21A, COMTD1, RP4-655L22.4, SAC3D1, SCAND1, RTP2, TLX3, PRR22, GAL,
GALR2, RP11-104C4.2, CTAGE13P, AC245015.1, SYCE1L, AC004556.1, SF3A2, RP11-348M3.2, E2F4P1, FSTL3, MCRIP2, GFRA4, RP5-862K6.4, TENT5B, RP11-763B22.7, FAM47C, PAXX, PLEKHJ1, WNT6, RP11-347H15.6, CABP2, SALL4P6, PRDM12, PRR35, HR,
FAM229A, NDUFA12P1, TMEM89, BCAR1P1, PODXL2, AC008694.3, ZNF646P1, TMEM238, RPP25, MYCLP1, TOMM22P3, UQCR11, MICOS13, UBALD1, OR51A1P, MBD3, TPGS1, ABHD17A, FOXC2, C11orf91, LAGE3, BCAR1P2, MMP17, CTU1, LORICRIN,
MZT2B, FLYWCH2, DNLZ, KRTAP10-12, ENDOG, MTND5P34, ANTKMT, RP1-43O17.2, RP11-573D15.1, NDUFS6, RP11-223J15.2, CISD3, CD320, RP11-195F19.5, AC144838.3, LINC01556, RPS15, DYNC2I2, RP11-56P9.6, NICOL1, AC006548.26, KRTAP23-1, AURKAIP1, RP11-31K23.1, HPDL,
CCT8L2, CST13P, PIN1, RP11-2C24.5, DRD5P2, FOXF2, TSR3, RP11-1137G4.4, CFD, RPL29P32, TRIM47, RP11-577H5.1, SEMA3B, RP11-564C4.4, NT5C, CHRNA9, CTC-499B15.1, DUX4L45, BBLN, RP11-434H6.2, DOHH, BBS5, TRIR, RAET1G, RASD2,
CDA, RP11-12D5.4, PGP, SIRT6, HCRT, MYDGF, TMEM160, CDKN2A, PRTN3, BARHL1, POLR2E, RPUSD3, ZNHIT2, NPDC1, GPATCH11P1, RPS19BP1, FUT6, DPP7, CLPP, PHLDA2, MAD2L2, LRRC30, TSPO, HCG4P8, AC004911.2,
CEND1P1, HAPLN2, NAP1L4P2, SELENOM, NDUFB11, FDX2, SDR16C5, PKMYT1, RP11-348M3.6, KHDC3L, METRN, RP4-756H11.4, HTRA2, MRPL4, MEX3D, CTD-2343P13.1, ALPI, RILP, ASPHD1, RP11-63K6.5, SPDYC, RP11-1223D19.5, RP3-426I6.2, MRPS24, UFSP1,
PLA2G2E, SMOX, UCN, RP4-738P15.4, KRT10, SCT, F8A3, RP1-85D24.1, HAUS6P2, YWHAZP8, ADORA2B, CKB, TUSC1, ABCD1P3, RP11-274B21.3, SMIM45, PRSS21, CT83, FAM174C, HMG20B, AC012314.1, AC012314.2, AC012314.3, AC012314.4, AC012314.5,
AC012314.6, RP11-395N6.4, LMO1, SAP30, RP11-46D6.5, LOC440461, GAMT, CCN5, TMPOP1, AF003529.2, RP11-959I15.1, CLUHP8, STUB1, CIB1, BSG, ABCD1P5, HOXC11, SOHLH2, TUSC2, RP1-228P16.1, TIMP4, RAC3, SSNA1, CAMK2N2, AC254788.1,
AC021021.1, HCN2, PPAN, RP11-432M24.4, RPL35, RP11-567B20.2, SNRNP25, EPO, AC005559.3, HSD17B10, CPLX1, MRPL34, CFAP119, OR10AH1P, B3GAT3, KRT8P42, RP11-589M2.1, LRIT1, CA9, MZT2A, RP11-684B2.5, DOT1L, LRFN4, IL13, ZACNP1
